Disease: spermatogenic failure 2
Species: Danio rerio
Database: Alliance of Genome Resources disease annotations
Description: A spermatogenic failure that is characterized by azoospermia or severe oligozoospermia that has material basis in homozygous or compound heterozygous mutation in the MSH4 gene on chromosome 1p31.
Identifier: DOID:0070164
Synonyms: ASG; aspermiogenesis factor; SPGF2
Parent terms: is a autosomal dominant disease; is a spermatogenic failure
Evidence codes: IEA electronic annotation

Associated genes (1):
- msh4 (mutS homolog 4): implicated via orthology, IEA based on MSH4 (Hsa)
